# 'de novo' GDP-L-fucose biosynthetic process

Organism: Drosophila melanogaster
Source: Gene Ontology annotations
Aspect: biological process
Evidence codes: IBA biological aspect of ancestor; IDA direct assay; IEA electronic annotation; IMP mutant phenotype

The chemical reactions and pathways resulting in the formation of GDP-L-fucose from GDP-D-mannose via GDP-4-dehydro-6-deoxy-D-mannose, requiring the functions of GDP-mannose 4,6-dehydratase (EC:4.2.1.47) and GDP-L-fucose synthase (EC:1.1.1.271).

Genes annotated directly (2):
- Gmer (GDP-4-keto-6-deoxy-D-mannose 3,5-epimerase/4-reductase): involved in, IDA PMID:16650000; IEA
- Gmd (GDP-mannose 4,6-dehydratase): involved in, IDA PMID:16650000; IMP PMID:17329366; IBA; IEA

Identifier: GO:0042351
Synonyms: 'de novo' GDP-L-fucose anabolism; 'de novo' GDP-L-fucose biosynthesis; 'de novo' GDP-L-fucose formation; 'de novo' GDP-L-fucose synthesis; GDP-L-fucose biosynthesis, de novo pathway; GDP-L-fucose biosynthetic process, de novo pathway
Parent terms: is a GDP-mannose metabolic process; is a GDP-L-fucose biosynthetic process
